Organism: Mus musculus
Source: miEAA, miRTarBase mature

microRNAs (24):
- mmu-miR-10a-5p
- mmu-miR-10b-5p
- mmu-miR-1195
- mmu-miR-1199-5p
- mmu-miR-139-5p
- mmu-miR-149-5p
- mmu-miR-298-5p
- mmu-miR-3082-5p
- mmu-miR-3089-5p
- mmu-miR-3094-5p
- mmu-miR-329-3p
- mmu-miR-339-5p
- mmu-miR-362-3p
- mmu-miR-376c-3p
- mmu-miR-466g
- mmu-miR-493-3p
- mmu-miR-5135
- mmu-miR-574-5p
- mmu-miR-665-3p
- mmu-miR-706
- mmu-miR-709
- mmu-miR-760-3p
- mmu-miR-804
- mmu-miR-883a-5p

microRNA set: Zdhhc3
